Thrombophilia
Homo sapiens, Harmonizome dataset DisGeNET Gene-Disease Associations

OMIM mapping confirmed by DO. [LS]. (Human Disease Ontology, DOID_2452)

Link: https://www.disgenet.org/browser/0/1/0/C1861171
Set type: disease
Association: gene-disease associations curated from genetic association studies
Measurement: genetic association by data aggregation from genome-wide association and other genetic association studies

Genes (155):
MGP, ACAD8, SERPINA10, GATA2, GTPBP1, PDPN, VKORC1, BRCA1, IL6, C1QBP, PF4, PADI4, CXCL8, F8, MTRR, F3, EPB42, SERPINB2, ATXN3, ENTPD1, MBL2, PTEN, SPTA1, NR1I2, BLOC1S2,
FGB, SERPING1, SERPINE1, ANK1, TFPI, IFNA13, IGFBP1, F13A1, F9, F2RL2, SCD, SLC52A2, APOB, REN, IL1A, HMOX1, PROC, PIGA, CBS, FAH, SPTB, SCT, CFH, APOE, ITGB3,
ANXA5, SELPLG, PSD4, HAMP, SELP, PC, PPBP, F2, COX8A, POU2F3, F5, PPP1R3B, APC, IL31RA, PRH2, ANXA2, APOH, JAK2, HPSE, VEGFA, F2R, HABP2, F12, SLC25A10, ACE,
P4HB, HRG, CRP, ESR1, CD59, GSTP1, BMAL1, MYD88, LSP1, ADIPOQ, PPP1R3C, TNF, AHR, CEACAM7, PLG, FCGR2A, SMPD1, CYP2C9, ELF3, SLC4A1, GH1, MTHFR, ASRGL1, AK3, MUC16,
WDHD1, PSG2, F11, SERPINF1, HMGB1, FGA, TAT, EGFR, SERPINF2, DLD, TGFB1, ALB, PROS1, MFGE8, AGER, SERPINC1, CEACAM3, PROCR, STAT4, ADAMTS13, KLK3, CLOCK, SERPIND1, MPO, F10,
C3, TLR9, VWF, LBP, IFNA1, TGFB2, PRH1, THBD, ABO, STS, IL1B, MOK, LPA, PLSCR1, A2M, AGGF1, LOC102724560, IFNG, BRCA2, MARCHF1, CEACAM5, CD46, CORO7, SH2B2, CPB2,
TCF21, PLAT, SDC1, IL23A, NOS3
